Organism: Rattus norvegicus
Source: Rat Genome Database disease ontology annotations
Evidence codes: ISO sequence orthology

Genes annotated directly (1):
- Odaph (odontogenesis associated phosphoprotein): ISO from OMIM; ISO from ClinVar PMID:22901946

Disease: amelogenesis imperfecta hypomaturation type 2A4
An amelogenesis imperfecta caused by homozygous mutation in the C4ORF26 gene on chromosome 4q21.
Identifier: DOID:0110062
Synonyms: AI2A4; amelogenesis imperfecta, hypomaturation type IIA4; amelogenesis imperfecta type IIA4
Parent terms: is a autosomal recessive disease; is a Amelogenesis Imperfecta Hypomaturation Type
